Disease: Child Development Disorders, Pervasive
Species: Homo sapiens
Database: DisGeNET, all sources
UMLS: C0008074
Class: Mental or Behavioral Dysfunction

Score 0.3 or more (3):
- DRD4 (dopamine receptor D4)
- MECP2 (methyl-CpG binding protein 2)
- MRTFB (myocardin related transcription factor B)

Score 0.1 to 0.3 (165):
ANK3, RERE, ATP2B2, C2, CACNA1C, DDR1, CACNB2, CHRNA3, CHRNA5, CLCN3, CYP2D7, CYP21A2, DPYD, EGR2, ETF1, F2, FGFR1, FHIT, GABBR1, GALNT1, GRM3, HFE, HLA-A, HLA-B, HLA-DMA,
HLA-DMB, HLA-DQA1, HLA-DQA2, HLA-DQB1, HLA-DRB1, HLA-DRB2, HLA-DRB3, HLA-DRB5, HLA-DRB6, HLA-DRB9, ITIH3, STT3A, KLC1, MAPT, MDK, MMP16, MSH5, NOTCH4, NRGN, FURIN, PBX2, PCDH9, PHB1, PRKG1, PSMB9,
SRPK2, TCF4, TCF20, TNXB, VRK2, TRIM26, ZSCAN9, PRRC2A, H2AC10P, H2BC15, MAD1L1, CMAHP, PKP4, CADPS, SYNGAP1, CACNA1I, DGKI, RGS6, FEZ1, SNAP91, TRIM10, MPHOSPH9, STAG1, BTN2A2, OLFM4,
TSBP1, HCP5, EHMT2, TRIM31, BTN3A2, BTN3A1, BTN2A1, TWF2, NT5C2, SORCS3, CNOT1, SYNE1, PPP1R13B, ZFPM2, NGEF, MOB4, TENM4, GIGYF2, FOXP1, POLR1H, TMX2, PALS2, KDM3B, CNNM2, ZNF823,
GALNT10, CARMIL1, KIZ, KMT2E, AS3MT, GRAMD1B, MRTFA, ZSWIM6, SRR, CSMD1, CUEDC2, MAIP1, ATAT1, ZKSCAN3, OR5V1, OR12D3, IMMP2L, COA8, ADTRP, RFT1, POM121L2, SCAND3, TMEM219, MUCL3, MACROD2,
CNTN4, PSORS1C1, TSNARE1, NEGR1, KANSL1, LINC00907, ZNF615, HCN1, ZNF568, GUSBP2, BEND4, SFTA2, SERPINA2, MIR137HG, LINC00243, MTCO3P1, GGNBP1, ZSCAN16-AS1, INHCAP, ACTG1P22, LINC00240, LINC02551, MUC22, BORCS7-ASMT, HSPE1-MOB4,
MSH5-SAPCD1, LINC01470, EP300-AS1, SMIM15-AS1, TSBP1-AS1, MEF2C-AS1, C2-AS1, RERE-AS1, PAUPAR, LINC02829, LINC02571, LINC02797, LINC02057, LINC02058, GRM3-AS1
